Organism: Xenopus tropicalis
Source: Gene Ontology annotations
Aspect: molecular function
Evidence codes: IBA biological aspect of ancestor; IEA electronic annotation

Genes annotated directly (2):
- b4galt5 (UDP-Gal:betaGlcNAc beta 1,4- galactosyltransferase, polypeptide 5): enables, IEA; IBA
- b4galt6 (UDP-Gal:betaGlcNAc beta 1,4- galactosyltransferase, polypeptide 6): enables, IEA; IBA

GO term: UDP-galactose:glucosylceramide beta-1,4-galactosyltransferase activity
Catalysis of the reaction: a beta-D-glucosyl-(1<->1')-N-acylsphing-4-enine + UDP-alpha-D-galactose = a beta-D-Gal-(1->4)-beta-D-Glc-(1<->1)-Cer(d18:1(4E)) + H+ + UDP.
Identifier: GO:0008489
Synonyms: LacCer synthase activity; lactosylceramide synthase activity; UDP-galactose glucosylceramide beta-1,4-galactosyltransferase activity
Parent terms: is a UDP-galactosyltransferase activity
